GO term: small-subunit processome
Species: Mus musculus
Database: Gene Ontology annotations
Description: A large ribonucleoprotein complex that is an early preribosomal complex. In S. cerevisiae, it has a size of 80S and consists of the 35S pre-rRNA, early-associating ribosomal proteins most of which are part of the small ribosomal subunit, the U3 snoRNA and associated proteins.
Identifier: GO:0032040
Synonyms: small subunit processome; SSU processome
Parent terms: is a preribosome; is a nuclear protein-containing complex; part of nucleolus
Aspect: cellular component
Evidence codes: IBA biological aspect of ancestor; IEA electronic annotation; ISO sequence orthology; ISS sequence or structural similarity

Genes annotated directly (7):
- Tbl3 (transducin (beta)-like 3): part of, IEA; ISS; ISO
- Bms1 (BMS1, ribosome biogenesis factor): part of, IEA; ISO
- Heatr1 (HEAT repeat containing 1): part of, IBA; IEA; ISO
- Wdr75 (WD repeat domain 75): part of, IEA; ISS; ISO
- Utp20 (UTP20 small subunit processome component): part of, ISS; IBA; ISO
- Dhx37 (DEAH-box helicase 37): part of, ISO
- Wdr36 (WD repeat domain 36): part of, IEA; ISO

Genes annotated directly: part of, ISS; IEA; ISO (25):
Rps9 Rps15a Rps4x Rps28 Nol7 Rps19bp1 Wdr43 Exosc10 Rps16 Utp15 Fsaf1 Xrcc5 Dimt1 Pno1 Rps5 Prkdc Rps17 Rps11 Rrp7a Rps14 Rps23 Rps3a1 Rps27a Rps8 Dnttip2

Genes annotated directly: part of, ISS; IBA; IEA; ISO (22):
Snu13 Rps7 Utp6 Wdr46 Pwp2 Nat10 Rrp9 Krr1 Utp3 Imp3 Rcl1 Fbl Wdr3 Emg1 Mphosph10 Rps13 Ngdn Utp4 Aatf Imp4 Nol6 Utp18

Genes annotated directly: part of, ISS; ISO (5):
Rps24, Rps6, Rps19, Rps12, Rps27

Genes annotated directly: part of, IBA (6):
Nol10 Noc4l Pdcd11 Utp25 Fbll1 Dcaf13

Genes annotated directly: part of, IEA; ISS; IBA; ISO (4):
Fcf1, Nop56, Nop58, Utp11

Genes annotated directly: part of, IEA; IBA (4):
Nop14 Utp14a Utp14b Utp23
